GMP kinase activity
Schizosaccharomyces pombe, Gene Ontology annotations

Catalysis of the reaction: ATP + GMP = ADP + GDP.

Identifier: GO:0004385
Parent terms: is a nucleoside monophosphate kinase activity
Aspect: molecular function
Evidence codes: IBA biological aspect of ancestor; IEA electronic annotation; ISS sequence or structural similarity

Genes annotated directly (1):
- guk1 (guanylate kinase): enables, IEA; ISS; IBA
